proteasomal protein catabolic process
Drosophila melanogaster, Gene Ontology annotations

The chemical reactions and pathways resulting in the breakdown of a protein or peptide by hydrolysis of its peptide bonds that is mediated by the proteasome.

Identifier: GO:0010498
Synonyms: proteasome-mediated protein catabolic process; proteasome-mediated protein catabolism
Parent terms: is a protein catabolic process
Child terms with annotated genes: proteasomal ubiquitin-independent protein catabolic process (1); ERAD pathway (43); proteasome-mediated ubiquitin-dependent protein catabolic process (239)
Aspect: biological process
Evidence codes: IBA biological aspect of ancestor; IDA direct assay; IEA electronic annotation; NAS non-traceable author statement

Genes annotated directly (41):
- Ate1 (Arginyltransferase 1): involved in, IBA
- phyl (phyllopod): involved in, IDA PMID:17962185
- Prosalpha1 (Proteasome alpha1 subunit): involved in, NAS PMID:12421421
- Prosalpha2 (Proteasome alpha2 subunit): involved in, NAS PMID:12421421
- Prosalpha3T (Proteasome alpha3 subunit, Testis-specific): involved in, NAS PMID:12421421
- Prosalpha4T1 (Proteasome alpha4 subunit, Testis-specific 1): involved in, NAS PMID:12421421
- Prosalpha4T2 (Proteasome alpha4 subunit, Testis-specific 2): involved in, NAS PMID:12421421
- Prosalpha5 (Proteasome alpha5 subunit): involved in, NAS PMID:12421421
- Prosalpha6T (Proteasome alpha6 subunit, Testis-specific): involved in, NAS PMID:12421421
- Prosalpha7 (Proteasome alpha7 subunit): involved in, NAS PMID:12421421
- Prosbeta1 (Proteasome beta1 subunit): involved in, NAS PMID:12421421
- Prosbeta2R1 (Proteasome beta2 subunit-related 1): involved in, NAS PMID:12421421
- Prosbeta2R2 (Proteasome beta2 subunit-related 2): involved in, NAS PMID:12421421
- Prosbeta3 (Proteasome beta3 subunit): involved in, NAS PMID:12421421
- Prosbeta4R1 (Proteasome beta4 subunit-related 1): involved in, NAS PMID:12421421; IEA
- Prosbeta4R2 (Proteasome beta4 subunit-related 2): involved in, NAS PMID:12421421; IEA
- Prosbeta5R1 (Proteasome beta5 subunit-related 1): involved in, NAS PMID:12421421
- Prosbeta5R2 (Proteasome beta5 subunit-related 2): involved in, NAS PMID:12421421
- Prosbeta6 (Proteasome beta6 subunit): involved in, NAS PMID:12421421
- Prosbeta7 (Proteasome beta7 subunit): involved in, NAS PMID:12421421
- Rpn1 (Regulatory particle non-ATPase 1): involved in, NAS PMID:12421421
- Rpn10 (Regulatory particle non-ATPase 10): involved in, NAS PMID:12421421
- Rpn11 (Regulatory particle non-ATPase 11): involved in, NAS PMID:12421421
- Rpn12R (Regulatory particle non-ATPase 12-related): involved in, NAS PMID:12421421
- Rpn13R (Regulatory particle non-ATPase 13-related): involved in, NAS PMID:12421421
- Rpn2 (Regulatory particle non-ATPase 2): involved in, NAS PMID:12421421
- Rpn3 (Regulatory particle non-ATPase 3): involved in, NAS PMID:12421421
- Rpn5 (Regulatory particle non-ATPase 5): involved in, NAS PMID:12421421
- Rpn6 (Regulatory particle non-ATPase 6): involved in, NAS PMID:12421421
- Rpn7 (Regulatory particle non-ATPase 7): involved in, NAS PMID:12421421
- Rpn8 (Regulatory particle non-ATPase 8): involved in, NAS PMID:12421421
- Rpn9 (Regulatory particle non-ATPase 9): involved in, NAS PMID:12421421
- Rpt1 (Regulatory particle triple-A ATPase 1): involved in, NAS PMID:12421421
- Rpt2 (Regulatory particle triple-A ATPase 2): involved in, NAS PMID:12421421; IEA
- Rpt3R (Regulatory particle triple-A ATPase 3-related): involved in, NAS PMID:12421421
- Rpt4R (Regulatory particle triple-A ATPase 4-related): involved in, NAS PMID:12421421
- Rpt5 (Regulatory particle triple-A ATPase 5): involved in, NAS PMID:12421421
- Rpt6R (Regulatory particle triple-A ATPase 6-related): involved in, NAS PMID:12421421
- sina (seven in absentia): involved in, IDA PMID:17962185; IEA
- sinah (sina homologue): involved in, IDA PMID:17962185; IEA
- Uch-L5R (Uch-L5-related): involved in, NAS PMID:12421421

Genes annotated directly: involved in, IEA (4):
alpha-Man-Ib, Prosbeta4, Ufd1, TER94

Complexes and other annotated entities (1):
- 26S proteasome complex, testis-specific variant: involved in, NAS PMID:12421421

Further genes annotated to more specific terms (231):
CG12010, CG11275, dgrn, CG12099, SkpD, CG7220, Ltn1, jet, CG2126, Su(dx), SP555, Cul5, sgg, CG17754, Usp14, CG10694, Ubc87F, STUB1, CG13887, CkIalpha, sordd2, Rpt4, SkpE, CG43089, ebi,
CG14435, CG42383, CG15097, CG31835, Prosalpha4, CG40045, CG5199, Prosalpha1R, Prosbeta5, Rpt6, slmb, CG12402, gus, SkpA, Cul3, CG7275, Cdc23, CG18467, l(2)dtl, shtd, Rpn12, Ube4B, fzr2, Ppa, Prosalpha3,
Plap, CG8476, CG13085, alpha-Man-Ia, Cnx14D, CG14891, CG12520, Axn, RYBP, Pomp, CG8858, ctrip, Hsc70-3, Gp93, CG43058, alpha-Man-Ic, ohgt, SkpC, Prosbeta2, DCAF12, mr, sip3, CG9003, Bre1, Rad23,
SkpF, CG15412, Der-1, CG2247, Iru, Sou, CG1317, CG7546, CG12795, SkpB, dx, Rnf146, ago, RanBPM, CG11044, Fbxl4, Apc2, Roc1a, CG4661, CG31642, Apc, Ubr1, CG8188, casp, CG17019,
CG7694, CG33969, eff, CG14316, dah, Fem-1, CG30094, KLHL18, CG34025, Kaz, Rpt3, CG32847, CG2681, Cdc27, rdx, fsd, sordd1, cort, CG7707, CG13088, CG11710, FipoQ, klhl10, Cnx99A, CG15800,
Ubc6, CG13766, CG3457, CG30466, CG32221, APC4, Fbxl7, Smurf, lmgA, CG7058, CG42585, CG12084, CG6966, Keap1, Ntan1, PI31, Sem1, CG9945, CG32085, APC7, CG8272, gcl, Bruce, Cul1, CG1924,
Roc2, CG15814, CG5003, Dora, Ubr3, pall, Ube4A, Kcmf1, CG4911, Trim9, Faf2, tn, CG34308, Yod1, Vhl, Fbl6, CG8042, CG8892, ntc, Uch-L5, Ubc7, Clbn, dbo, CG9426, Trc8,
Edem2, Usp5, Pat1, CG7611, Edem1, fzy, Der-2, Fbxo42, Ufd4, stx, POSH, dmpd, mi, Hrd3, CG6766, p47, kel, Rca1, Cul4, inc, dnr1, CG5823, CG14937, FBXO11, CG5961,
APC10, Npl4, Ube3a, Fsn, poe, ida, Rpn13, Calr, Cul2, morgue, Cks30A, CG3526, Kdm2, CG7148, Fbw5, CG10516, bard, CG9316, EloB, m-cup, vih, Prosalpha6, pic, CG11658, CG31633,
Cul6, fzr, CG15286, Skp2, Cdc16, CG8141
